Organism: Homo sapiens
Source: miEAA, NPInter mature

microRNAs (11):
- hsa-miR-130a-3p
- hsa-miR-142-3p
- hsa-miR-186-3p
- hsa-miR-23a-3p
- hsa-miR-23b-3p
- hsa-miR-23c
- hsa-miR-31-5p
- hsa-miR-323a-3p
- hsa-miR-340-5p
- hsa-miR-410-3p
- hsa-miR-5590-3p

microRNA set: VTI1A
